# regulation of serotonin uptake

Organism: Homo sapiens
Source: Gene Ontology annotations
Aspect: biological process
Evidence codes: IEA electronic annotation; ISS sequence or structural similarity

Any process that modulates the frequency, rate or extent of the directed movement of the monoamine neurotransmitter serotonin into a cell.

Genes annotated directly (1):
- ITGB3 (integrin subunit beta 3): involved in, ISS; IEA

Further genes annotated to more specific terms (3):
- GPM6B (glycoprotein M6B)
- NOS1 (nitric oxide synthase 1)
- SNCA (synuclein alpha)

Identifier: GO:0051611
Synonyms: regulation of 5-HT uptake; regulation of 5-hydroxytryptamine uptake; regulation of 5HT uptake; regulation of serotonin import
Parent terms: is a regulation of neurotransmitter uptake
Regulates: regulates serotonin uptake
Child terms with annotated genes: negative regulation of serotonin uptake (3)
